Drug targets in DrugBank (Homo sapiens), drug, status and target genes

N-((1R,2S)-2-(5-CHLORO-1H-INDOLE-2-CARBOXAMIDO)CYCLOHEXYL)-5-METHYL-4,5,6,7-TETRAHYDROTHIAZOLO[5,4-C]PYRIDINE-2-CARBOXAMIDE (experimental): F10
N-(1-ISOPROPYLPIPERIDIN-4-YL)-1-(3-METHOXYBENZYL)-1H-INDOLE-2-CARBOXAMIDE (experimental): F10
N-(2-(((5-CHLORO-2-PYRIDINYL)AMINO)SULFONYL)PHENYL)-4-(2-OXO-1(2H)-PYRIDINYL)BENZAMIDE (experimental): F10
Octopamine (experimental): F10
Otamixaban (status not stated): F10
Rivaroxaban (approved): F10
SSR-126517E (status not stated): F10
THIENO[3,2-B]PYRIDINE-2-SULFONIC ACID [1-(1-AMINO-ISOQUINOLIN-7-YLMETHYL)-2-OXO-PYRROLDIN-3-YL]-AMIDE (experimental): F10
THIENO[3,2-B]PYRIDINE-2-SULFONIC ACID [2-OXO-1-(1H-PYRROLO[2,3-C]PYRIDIN-2-YLMETHYL)-PYRROLIDIN-3-YL]-AMIDE (experimental): F10
Valspodar (status not stated): F10
(1R)-2-[(Diaminomethylene)amino]-1-{4-[(4R)-4-(hydroxymethyl)-1,3,2-dioxaborolan-2-yl]phenyl}ethyl nicotinate (experimental): F11
(R)-1-(4-(4-(Hydroxymethyl)-1,3,2-dioxaborolan-2-YL)phenethyl)guanidine (experimental): F11
(R)-1-(4-(4-(Hydroxymethyl)-1,3,2-dioxaborolan-2-YL)phenyl)guanidine (experimental): F11
(R)-1-(4-(4-(hydroxymethyl)-1,3,2-dioxaborolan-2-yl)benzyl)guanidine (experimental): F11
3-Hydroxypropyl 3-[(7-carbamimidoyl-1-naphthyl)carbamoyl]benzenesulfonate (experimental): F11
4-METHYL-PENTANOIC ACID {1-[4-GUANIDINO-1-(THIAZOLE-2-CARBONYL)-BUTYLCARBAMOYL]-2-METHYL-PROPYL}-AMIDE (experimental): F11
6-CARBAMIMIDOYL-4-(3-HYDROXY-2-METHYL-BENZOYLAMINO)-NAPHTHALENE-2-CARBOXYLIC ACID METHYL ESTER (experimental): F11
Asundexian (status not stated): F11
Milvexian (status not stated): F11
N-(7-CARBAMIMIDOYL-NAPHTHALEN-1-YL)-3-HYDROXY-2-METHYL-BENZAMIDE (experimental): F11
Ethanolamine oleate (approved): F12
N-Acetyl-Serine (experimental): F13A1
Catridecacog (approved): F13B
(2R)-2-(5-CHLORO-2-THIENYL)-N-{(3S)-1-[(1S)-1-METHYL-2-MORPHOLIN-4-YL-2-OXOETHYL]-2-OXOPYRROLIDIN-3-YL}PROPENE-1-SULFONAMIDE (experimental): F2, F10
(3ASR,4RS,8ASR,8BRS)-4-(2-(4-FLUOROBENZYL)-1,3-DIOXODEACAHYDROPYRROLO[3,4-A] PYRROLIZIN-4-YL)BENZAMIDINE (experimental): F2
(3R)-8-(dioxidosulfanyl)-3-methyl-1,2,3,4-tetrahydroquinoline (experimental): F2
(3Z,6S)-6-Chloro-1-(2-{[(5-chloro-1-benzothiophen-3-yl)methyl]amino}ethyl)-3-({2-[(2R)-2-piperidinyl]ethyl}imino)-2-piperazinol (experimental): F2
(S)-N-(4-carbamimidoylbenzyl)-1-(2-(cyclohexylamino)ethanoyl)pyrrolidine-2-carboxamide (experimental): F2, PRSS1
(S)-N-(4-carbamimidoylbenzyl)-1-(2-(cyclohexyloxy)ethanoyl)pyrrolidine-2-carboxamide (experimental): F2, PRSS1
(S)-N-(4-carbamimidoylbenzyl)-1-(2-(cyclopentylamino)ethanoyl)pyrrolidine-2-carboxamide (experimental): F2, PRSS1
(S)-N-(4-carbamimidoylbenzyl)-1-(2-(cyclopentyloxy)ethanoyl)pyrrolidine-2-carboxamide (experimental): F2, PRSS1
(S)-N-(4-carbamimidoylbenzyl)-1-(3-cyclohexylpropanoyl)pyrrolidine-2-carboxamide (experimental): F2, PRSS1
(S)-N-(4-carbamimidoylbenzyl)-1-(3-cyclopentylpropanoyl)pyrrolidine-2-carboxamide (experimental): F2, PRSS1
1-(2-{[(6-amino-2-methylpyridin-3-yl)methyl]amino}ethyl)-6-chloro-3-[(2,2-difluoro-2-pyridin-2-ylethyl)amino]-1,4-dihydropyrazin-2-ol (experimental): F2
1-(HYDROXYMETHYLENEAMINO)-8-HYDROXY-OCTANE (experimental): F2
1-ETHOXYCARBONYL-D-PHE-PRO-2(4-AMINOBUTYL)HYDRAZINE (experimental): F2
1-GUANIDINO-4-(N-NITRO-BENZOYLAMINO-L-LEUCYL-L-PROLYLAMINO)BUTANE (experimental): F2
1-GUANIDINO-4-(N-PHENYLMETHANESULFONYL-L-LEUCYL-L-PROLYLAMINO)BUTANE (experimental): F2
1-[(2R)-2-aminobutanoyl]-N-(3-chlorobenzyl)-L-prolinamide (experimental): F2
1-[(2R)-2-aminobutanoyl]-N-(4-carbamimidoylbenzyl)-L-prolinamide (experimental): F2
